# mitochondrial degradosome

Organism: Arabidopsis thaliana
Source: Gene Ontology annotations
Aspect: cellular component
Evidence codes: IBA biological aspect of ancestor

A mitochondrial protein complex with 3' to 5' exoribonuclease activity that participates in intron-independent turnover and processing of mitochondrial transcripts. In humans, the mitochondrial degradosome is a pentameric complex, and in yeast it exists as a heterodimer.

Genes annotated directly (2):
- ATSUV3 (ATP-dependent RNA helicase): part of, IBA
- AT5G39840 (ATP-dependent RNA helicase): part of, IBA

Identifier: GO:0045025
Synonyms: mtEXO
Parent terms: is a mitochondrial protein-containing complex; is a exoribonuclease complex
